Organism: Rattus norvegicus
Source: miEAA, GO Annotations indirect mature

microRNAs (1):
- rno-miR-7a-5p

microRNA set: peptide antigen binding (GO:0042605)
